Organism: Homo sapiens
Source: Enrichr library BioPlex 2017
Set type: proteins that physically interact with the named protein or belong to its complex
Resource: http://bioplex.hms.harvard.edu/

Genes (26):
PIGR, CRNN, PDP2, PROC, MCCC1, AMY1C, PTPRG, IGKC, ZG16B, ECE1, ACTC1, JCHAIN, ADSS2, IGHA1, ACTA2, ACTB, UBR1, HSPA5, IGHA2, DPH7, CBX5, IL16, MUC7, FKBP4, CST2,
CST4

Gene list: NPB
